Organism: Homo sapiens
Source: TFLink, small- and large-scale evidence (part 3 of 3)

Targets, continued:
LBHD1, ANKRD36C, KIF5B, RPS27, NKAIN4, CYB561A3, AVPR1B, NEIL1, QPCT, EPN2, TMEM260, MICAL1, APP, GPN3, AASDHPPT, MAJIN, VPS29, TBC1D8, CGREF1, UFC1, TPGS1, SLC44A2, SLC39A11, ADAMTS3, NDUFS7,
INPP4B, PDS5B, ATP6V1E1, TRAK1, C5orf24, NOP10, RALY, SLCO3A1, GPANK1, RBM11, RPUSD3, NPTX2, OGFOD3, WNT10A, DMGDH, BTAF1, ZNF236, ACADL, POC1B-GALNT4, OAZ2, RPL22L1, TMTC3, HNRNPAB, TNIK, CUZD1,
UBL7, NFATC4, HEATR5A, INPP5K, VPS50, PPP2R1A, HMGCS1, BOLA1, AKT1S1, DNAL1, GTF2H4, DENND4A, SETD3, N4BP1, GARS1, SSNA1, MTLN, UTP11, CCND2, ZNF790, BET1, SEC62, ZSWIM1, VPS13D, NDUFA13,
TRIM25, CBFA2T2, PPP4R3A, ZC3H6, SULT6B1, DGCR8, ZNF286A, EMILIN2, RASSF5, NEDD4L, LRIG3, POLR1B, NSUN2, SARM1, ABCG2, MVK, RTEL1, TPCN2, GBA1, ZNF443, RPS6KA5, SEC61B, MAGOHB, ZNF570, EIF3D,
ANKRD34A, UTP3, MED9, RCCD1, CCT6A, CCDC186, IQGAP1, SZT2, TTC12, RBM12, TOR1AIP2, FUBP3, C1orf21, ST3GAL6, DDX50, EEFSEC, MACIR, HEXA, UBR4, CD274, PDZD8, BMF, SEMA3B, MED10, ZBTB49,
MOK, PPM1F, PRUNE2, SKIC3, SLC10A7, PCYT1A, WDR89, PARP1, STRAP, SUMF1, ZCCHC8, PDAP1, TRIM46, SPHK2, NMI, GJB1, CORO2B, NOC4L, RSPH3, RNF227, RAD51C, ROCK1, TSPYL1, GUCD1, UMPS,
PHB1, NUCKS1, CZIB, COA6, RPS9, GRAMD1A, SKA3, ADD2, MLXIP, COX10, DPF2, ULK4, NDUFC1, ZNF607, CLDN3, BORCS8, MAPT, NEDD4, PRAC2, NACA, SREK1, SNX14, DTWD2, CEP76, PRR11,
ERBIN, ICE1, SNX25, ATL1, SPATA32, CXADR, ZNF121, AKR1B1, RNF7, MED15, TARS2, ZSCAN5A, MIEN1, HSPA4L, VAMP4, MAP3K19, WNT5A, TFRC, PTCH1, C6orf58, CCDC121, ZNF135, SEC22A, DERL1, CHCHD3,
BLOC1S1, SCRIB, TRIM65, B3GALT4, ZNF33B, ZNF70, TMEM69, HPS6, PEMT, AP3M2, PMS2, ACSS3, BBS1, ACADS, UBE4A, PNMT, SLC15A4, MAP3K5, SNRPA1, CNIH4, GSAP, NCAM1, TMEM266, KCTD21, RFC4,
FIRRM, LAMTOR1, MGP, OSGEP, PDCD2L, ZNF384, CYP4F12, FASTKD5, ALDH1A3, PISD, PDCD2, SNX31, OGFOD2, MIPEP, MUS81, FLT4, ATF7, MRPL33, MLEC, EEF1AKMT4-ECE2, PTGR1, NCOR2, CLK2, TAF8, PRDX6,
ZMYND12, ARPC1B, ANGPTL4, LUZP2, ZFAND5, NDRG2, RAPGEF6, PPP2CA, UIMC1, GREB1, PBX1, MRPS10, TBL1XR1, UTP14A, GABPB1, COP1, ABCB10, INSYN2B, DNAJB14, PYGO2, RAD23B, PPIA, COX6A1, ZNF814, PJVK,
TSHZ1, TYW3, NUDT9, TMBIM1, SP1, CHN2, ASXL1, SMIM19, UFL1, TMEM175, LRRC74B, TAB3, H2AC4, CNNM4, TMEM167A, CNOT8, ZFYVE19, UBE2L6, METTL2A, SPACA6, MESD, ETAA1, CTNND1, ENTPD5, NMD3,
PDSS1, ZNF669, CCND3, LAMA3, EIF6, POLR1D, DLX6, OGA, FBXL14, CACNA1D, MOB4, C1orf116, H2AC12, MMS22L, GDPD5, ZFP62, EIF3I, SMPDL3A, GLS2, DMRTC2, GNB2, ZCWPW2, DENND3, NECAB3, GSTP1,
LETM2, TTC13, GOLGA8A, TAGLN2, PPIL4, TIMCC, SLC12A2, OTULIN, ARMC10, ATPSCKMT, SF3A1, CEP250, ING1, FAHD2A, TRIM52, NTNG2, MCM7, BLZF1, ADAM17, IVL, SNRPD2, EOGT, TTPAL, SHANK2, ALKBH1,
CSRNP3, NLK, IRF2BPL, ZMYND8, YTHDC1, NDUFAF5, H3C1, BTG1, AFG1L, HOXA7, PPP6C, TAX1BP1, ZNF141, PRKRA, PROSER2, NUF2, MEN1, ZDHHC24, SLC25A27, SPIRE1, RPL35, DNMT1, RAB6A, TMEM91, INPPL1,
SLC17A4, KMT5B, RNF185, MLST8, MEIS2, DDX1, MRPL10, FAM219B, CYRIB, SYNE2, ENTREP1, DDIT4, EAF2, ZNHIT6, KIAA1143, MT2A, PWWP3A, MRPL16, DNASE2, TMEM245, API5, KIAA0825, RAP1GAP2, PRKACB, RPP38,
HYAL4, VRTN, TBC1D15, PHF1, TRAPPC14, PALLD, PRRT1B, HAUS3, MUL1, CDC25A, HGS, PRDM10, DDAH1, ATP13A4, ARMC8, VSIG10L, MICAL3, IFI6, C8orf44, IGFL4, PES1, AR, KMT2C, VDR, SLC35D4,
KICS2, G3BP2, INTS6, RARS2, AIPL1, HERPUD1, PSMD6, DUS1L, ZNG1E, SLX4IP, IFI44, RABGGTB, ALG9, DDX42, PSMA2, NDEL1, MTRF1, ZG16B, IER2, TBCK, RPL37, AZIN1, COMMD9, SIRT3, CS,
DCAF17, PGAP3, FNBP1L, RSAD2, C2CD2, POLE2, RPL36A-HNRNPH2, SFN, INTS5, TSPAN10, POLL, USF3, ZNF585B, DFFB, MRPL27, DDX60, CC2D2A, PLA2G4C, PFKM, LIPH, NABP2, BIVM, RHOBTB3, SLC61A1, GPR149,
ASAP1, ARCN1, NETO1, SAXO4, SCG3, MPZL3, MAD1L1, CDK11B, PPP2R2C, JAM3, HAUS5, PRPF40B, ZDHHC14, LINS1, DNAJC19, PSMA6, PEX13, B2M, UQCRH, AMOTL1, TEX36, VAMP3, EEF1G, DNAAF19, MOB3C,
NUP35, P2RY6, PEX19, PPP3CB, NHERF1, USP28, RWDD1, CAMKK1, TIGD4, ZFR, FAM133B, METTL18, MGST1, ATP5F1D, KHDRBS3, HIBCH, PTPN14, ZNF283, USF1, SLC25A51, RNMT, RAI14, CTNNBL1, TOR1AIP1, ADAMTS6,
RUBCN, TRIM28, CENPE, FZD6, FRA10AC1, ZWILCH, XPC, SIRAL2, LGALS12, NCKAP5L, PSMD12, BRIP1, NEDD1, C1RL, CDH26, ERH, FAN1, SMC6, SCNN1A, ATP6V1H, ENSA, GPR137, PNPLA8, PDS5A, PDE1B,
ITFG1, DENND4C, KIF2A, BCAS1, ADGRG1, NME7, DYRK4, DCAF12, POLA1, THAP1, STIL, NFIB, BRIX1, ASMTL, C11orf65, ADRB1, ECHDC1, MKNK1, NDUFA6, MAPK10, YME1L1, ALS2, NR4A2, POM121, APBA1,
ZNF232, SAMM50, MDM4, SH3BP5, ARHGDIB, KIF3A, RAB10, POLR1C, WDR59, DNTTIP1, TMED2, ICE2, ATP2C1, FDX1, TMEM184C, ZNF74, MTRR, GHR, SLC12A9, FAM81B, JAK3, RAD23A, SHC1, ZNF212, PRKAR1A,
MTRF1L, LARP1B, DDX19B, FAM32A, EIF1AD, ADAMTSL1, ATP5F1B, BCL7A, MRPL22, NUDT5, ELOA, PRKG2, CLPB, NFKBIL1, SPAG5, RPL7, PRRT3, PLXNB1, PAAF1, ZNF284, GRB7, ALG5, NRBP1, SASH1, KIAA1958,
NUDT6, DLX5, PPP6R1, RTN1, CNTLN, SLC60A1, ADGRG6, MORC2, NANP, RABEP1, ZNF581, ARK2C, ATG12, EIF3B, ZKSCAN3, SLC25A38, HIGD2B, QRSL1, DHX35, SHPK, REPIN1, ACP3, TACSTD2, GATC, SUPV3L1,
EPHB6, CLNK, TMEM143, MISFA, PRPF4, PNKD, BAZ1A, PAK1, RPAP1, MRPS14, PPT1, UTS2B, ZNF398, LRCH3, LMO7, SLC35D2, UNC80, ZBTB7B, TMEM161B, CRISPLD1, EIF5, MPHOSPH9, PDCD11, PPP3CA, MTERF3,
RBBP8NL, ARHGEF37, PHB2, NSFL1C, KLHDC10, SLC3A2, ETS2, MYO1E, MFSD11, TMEM256-PLSCR3, GTF2A1, LYPD5, CXXC4, ZNF845, RNF114, CFAP300, ZNF524, GIT2, AMOTL2, EIF1B, LPAR6, GSTO1, EWSR1, RBIS, PSRC1,
PIERCE1, RANGAP1, HSPB1, UBE2D3, ZNF326, KIF21A, DIRAS2, MRTO4, RPH3A, LMBR1L, SEC22C, KRTAP9-6, TAMM41, DNAJC24, IK, FYCO1, ACTN4, YAF2, EXOC4, CDK3, GALNT4, SHARPIN, RBL2, L3MBTL2, NCKAP5,
ZMYM6, UBE2N, RPS25, RRAGA, CYB5B, SPTY2D1, ULK3, OAS3, ESD, HIRA, PCDHB14, LSM5, SF3A2, DYRK1B, MPPE1, BCAM, FASTKD1, NAIF1, N4BP2L2, ODF2L, THUMPD3, AHCTF1, AKR1A1, LRRC37A3, NONO,
SUGP2, TEAD4, C15orf40, PDCD6IP, APTX, MRPL39, CRY1, GAS2, RAP2C, RNF38, JADE1, APBA2, THRA, TWF1, COPA, ATP5MF, CIP2A, ADGRA3, FMO4, SLC16A3, DNAJC10, ZFHX3, NUDCD2, TIGD1, ZSCAN21,
RABEPK, FAAH2, TMX2, WDFY2, SPTSSB, GLRX, BBX, ABT1, SLC25A19, ATRIP, TRIAP1, MALL, ARFRP1, SNRNP27, MYLIP, EPDR1, IFT43, CASP3, ZNF544, ZNF223, DNAH7, HMBOX1, UBE2L3, PLAA, RGL2,
GCA, ATP6V1G2-DDX39B, FRAT2, NAA20, SLC31A2, TOMM22, PMEL, MED4, VAMP7, PDE6D, DONSON, ANKRD10, USP46, LUC7L3, CASC3, CLUH, CRTC2, PAPOLG, PSMA1, ARHGAP27, TDRD10, C5orf15, TENT5A, OCIAD1, ADIRF,
ARIH2, KIAA0753, FOXRED1, MEX3C, EFCAB5, GADD45GIP1, PDE3B, TFCP2, RAB19, TMCC1, CITED1, RAC1, NARS2, AFG2B, CRTAM, ZNF575, SCAND3, KIF9, KIAA1755, ITSN1, CCNYL1, MYCBP2, NR2C2, DEPDC1B, MMP26,
USP40, TOM1L1, CYB561D2, PLAAT4, GPAT4, PHTF2, MOGAT2, TIGD2, SUPT16H, CYGB, ALKBH4, ATAD5, GNG2, GPBP1, AGPAT5, LIG1, RANBP1, DPY30, ZNF774, DLG5, B9D1, ZW10, PHF3, ZNF493, TXNL4A,
CELF4, FAM149A, MOCOS, FAM174B, ZNF763, ZNF84, SCN3B, CYP1B1, RAB3GAP1, PLXDC1, CSNK1A1L, ANAPC5, CAPN10, PSMB7, RIMKLB, CD46, CDC23, SLC11A2, CEBPZ, SGMS2, PDCD4, EYA2, BYSL, OMA1, RRM1,
PROM2, RUVBL1, RPL17, RGS14, ATP5F1E, RNPS1, TRAF6, HAL, DBI, RPL21, TMPRSS11E, ITPA, EXOC6, MFF, CPAP, TMEM234, GGNBP2, EIF2S3, POLH, SLC2A9, WDR93, IKZF5, ERC1, C6orf62, FAF1,
CITED4, COPS2, TRIM24, CTNND2, PLAG1, ZNF528, ALG3, RBM33, BCKDHB, COMMD4, HABP2, MCM8, HNRNPK, MED19, VPS26C, CTDSPL2, ITGAV, CHCHD2, TNRC6A, ZNF704, KTN1, ACSS1, ARID1B, BTN2A2, MGLL,
CYTIP, TAF4B, UGDH, FAM47E, CDH20, PRSS16, ZNF426, SYNJ1, FYTTD1, NEK3, KLHDC8A, SYCP2, KLHL42, GRHPR, FKBP1A, CXCL8, TMPRSS2, TMEM169, DLGAP4, ID1, ATP9A, KIF11, EIF5A2, CNOT4, ZNF407,
CPS1, GNPAT, ACIN1, C18orf54, PTPN9, C7orf25, SLPI, SENP2, TFIP11, POLR1F, ABCA5, CPEB1, DEPTOR, USP54, DNAJC5, YOD1, DNAJC25, RHOH, OSER1, ADPRS, TMEM186, SIPA1, ZC3H7B, CSNK2A1, DENND1B,
SLC7A11, CRBN, VPS36, TTC23, RABGAP1, F8, RPLP0, MTR, GCNT1, KCTD20, ATP5MF-PTCD1, DCTN5, MGME1, MEGF6, UBE2Q2, LIN37, BRI3BP, DYNC2I2, TXNDC17, MORC3, PPIG, RGS5, WDR45B, ABCC3, ME3,
RPL41, PALB2, ZFP91-CNTF, HTRA2, DLGAP5, METAP1D, CDKL1, DAZAP1, NCSTN, GPATCH11, PCBP2, UBE2J2, PUS7, GAK, ZNF117, MRPS21, TECPR2, C11orf91, TULP3, USP20, RNF168, TRMU, DPP9, ACTMAP, AP1G1,
LAIR2, RFX2, PRIM1, SUGCT, COX7B, FHIP1A, PRTFDC1, ZDHHC1, TMEM109, GEN1, BLTP1, CENPS-CORT, TRBV13, ZNF468, TMF1, MT1X, REXO4, WDR87, SUMF2, VWDE, EEF1AKMT4, AP3S2, SMIM8, CTSH, KANSL3,
ZFAND6, SIN3A, GALK2, SCAF1, DIXDC1, LRRC41, RCOR2, CEP104, TIPRL, NOL11, KIAA1671, PACS1, SLC2A10, ARF3, CCNB1, CBR1, SOCS5, FLCN, USP3, FBXW11, FANCI, MBD6, CDKN2AIP, BLTP3B, AOPEP,
VARS1, RHNO1, WWTR1, NBEA, PABIR3, METTL6, RAET1L, KRT19, MDP1, TTC32, ATL2, KLHDC8B, MTMR3, E2F3, WARS1, KCTD16, ELOC, VMA22, CCDC157, ODR4, RIOK3, PTPN12, FNBP4, SH3BGRL3, EIF4A2,
DNAI4, WDR31, JTB, SPIDR, SLC18B1, KDM5A, ABHD18, SYVN1, SAMD10, HMGCR, MCCC1, PPEF1, ATXN2, RNF186, MEA1, KRTAP10-5, WDR54, SVOP, UBE3B, ZNF3, FXN, UBE2K, GOPC, IFT46, NME6,
CENPS, SELENOT, NUP54, SETD4, CAMLG, C22orf46P, ZC4H2, PPFIA1, CRNKL1, PLAC8, EIF3G, DNAH2, COQ5, TM2D3, DZANK1, DDX27, PREX2, LTV1, RWDD3, REEP1, RFT1, SKA2, PDGFB, LAMC2, ZDHHC3,
ITGB3BP, TMEM135, SFSWAP, POLD4, TSLIG3B, PRRT1, FAM161A, BRPF3, NSUN4, CTXND1, YTHDF3, UBXN2B, AP1AR, ZNF266, SLAIN1, FAABTP, FARP2, IMPDH2, STON2, ZNF148, SNX30, GSKIP, TMEM208, ARL8B, STC2,
RNPEP, MKRN1, FYN, CCDC191, ZNF501, ISOC1, NME1, ADARB2, PRR3, RNF130, PPIH, PAFAH2, PITPNB, SRRT, ATOSA, OBI1, C4orf36, COX8A, EIF2D, KIFC2, CHAF1B, MED22, COQ8B, NUP205, DHDDS,
SPCS2, MELK, RNF157, PGBD1, MT-ND6, HYCC2, POMK, TSPAN33, PPA2, TMEM26, TRMT1L, AMBRA1, CAPN2, MMP10, GOSR2, TIMM17A, SHB, WDR6, TRIM29, DTL, SYT8, L3HYPDH, BAG4, ODAM, B3GALT6,
TSPAN8, POLDIP2, OAZ1, TPRA1, RESF1, ZNF670-ZNF695, BCLAF1, TRMT44, SPATA6L, SFI1, TATDN2, NUTM1, SEPTIN11, SRI, COX5A, FBXW9, CDC27, PCTP, RPL10A, NEK9, PGLYRP2, TCTN3, ZNF165, PABPC1, C2orf42,
CFAP96, SLC35E1, RNF217, NPAS1, CALHM4, SLC39A9, CCM2, MATR3, DDX47, SLC43A1, ZNF551, SMAD7, USP42, CNBD2, NLRP14, RFPL2, SEM1, UQCR10, TCTN1, LSM11, KLHDC2, THG1L, H1-4, FAM124A, TRBV12-5,
VCF1, CENPT, LHX6, PPME1, TNRC18, UFSP1, CCNK, RINT1, RORB, NFIA, RPAIN, ITGA1, PRDX2, DIS3L, SLFN13, PKMYT1, ERCC4, OTUD1, GLB1L2, RETREG2, SLC33A1, HIGD1A, ZC3H7A, SLC27A5, HNRNPUL1,
CDC25B, SLC36A1, TMEM267, RFC1, ALDH1A2, CFAP58, ABHD14A, KCNB1, ALKBH3, TRAPPC9, TMEM105, TRABD2A, SLC35F2, PON2, FBXW7, SLC25A16, PCNX4, TFAP2C, ATG5, ZNF222, GOLGA8B, MAN1B1, ERCC5, COG3, SGMS1,
DCTD, SPOUT1, SLC7A8, C19orf81, MYBBP1A, SMAGP, BCL2L14, TMEM222, ZBTB43, WDR20, RPS21, ZNF213, KIAA0319L, GDA, OPA3, C9orf43, SNAP29, BRF2, NDUFAB1, NRXN1, NUCB1, FUZ, ROMO1, NEFM, ZNF576,
TNFSF10, ORC1, ZNF766, HSPD1, DLAT, SPATA20, FBXO10, TBKBP1, NSD2, CIAO3, GINM1, HPS5, SRP68, CA8, SUCLA2, POLG, NDUFB1, CDK17, PIKFYVE, MMP24, HCFC2, EFEMP2, PIWIL2, SMIM12, RASAL2,
TMEM65, HIVEP3, DUSP16, OAS1, DOCK4, ANKRD49, ARNT2, ANKRD13C, DERL2, GTF2B, AAR2, NCBP2AS2, NSMCE3, EIF2AK4, DCAKD, RARS1, CFDP1, LTN1, H3-3A, MOB1B, TMEM253, TUBB4B, TZMP1, SDE2, SRSF4,
ZBTB18, PRUNE1, TFF3, NDUFB7, ALG1L1P, GUF1, RBM23, PHLDB2, DDX20, HELB, RAP2B, WFDC3, PPIE, ANKRD40CL, LDLRAD4, IDH1, UBAC1, ZNF787, INO80, PHIP, TRIM9, POLE, THAP12, LIN9, LPCAT3,
CNIH1, ZNF808, ZNF707, EIF3F, RPL26, SLIRP-OT1, ANKS1B, ANO4, NEURL4, NPM1, ZNHIT3, SMAD5, SON, CILK1, RBKS, SGO2, SLC25A12, KRTAP27-1, ZNF506, RSBN1L, RAB2B, CUL7, PIGL, TPCN1, USP47,
ICA1L, ARID4B, ARHGAP26, KCNJ3, MAPRE2, MAPK8IP3, INTU, SNX10, ARHGAP12, MYBL1, DHX8, TBXAS1, AK1, INKA2, TSPYL4, NUMA1, NAA30, PSMA4, GINS1, H2BC26, PRKCI, IFT56, MRPL18, CEP128, NFE2L1,
ZNF615, DERA, GNS, KRT4, FKTN, IFIT2, WDFY1, SCAPER, LMO4, FOXN3, MRPL21, SERINC2, BAG5, TMC1, ASNSD1, SPTLC3, GGA1, FERRY3, FAM111A, PSME1, XYLT2, YARS1, PHLDB1, TMEM144, USP34,
XPNPEP3, SRP14, NR2C1, DNAJC18, RAB11FIP2, NSRP1, ETF1, BORCS7-ASMT, TIMM29, IPO11, RPRD2, ERCC3, RPS12, ARAP1, POLR2J3, CHMP4C, MAPKBP1, HOXB6, TNFRSF10B, TUBA8, UNC5C, AMACR, NFKB1, MPI, ESYT2,
HOXC4, AP2S1, CCNI, SNRPB2, TLE3, DIDO1, RRAS, TTF1, DYNC1I2, BTN3A2, SLC4A10, SLK, C1QBP, IFIT1, LMNTD1, BIRC7, PPP1R7, CNNM3, PDF, TBCB, ENDOU, NHEJ1, TAP1, TAF10, ZNF155,
EEF1A2, TRPC4AP, INPP1, PUM3, LARP4, MARCHF6, KLK2, CLK1, YEATS4, MRE11, TIRAP, SMDT1, ATP5MC1, FCHSD2, TRIQK, ZBTB9, LGALS8, VCPKMT, RAB8A, PTPN11, PNPLA7, COG8, DYNC2I1, CALCOCO2, FRMD8,
UQCC6, PNISR, ZNF829, C3orf38, DNM2, DUSP14, RPP25L, TGOLN2, PTGES, ZNF573, MASP1, PHYHIPL, EDC3, MAPKAP1, ADAP2, TCEA2, MDH2, LAMC1, WDR27, ING4, METTL8, NABP1, ANKRD28, HS3ST1, ZNF391,
NELFE, RNF135, ZNF708, ZNF343, KIAA0319, MRNIP, SNAPC5, PCDHB8, CCT4, EXOSC9, ANXA1, C18orf32, VPS54, FSBP, TESMIN, DDX10, PIGS, CWF19L1, APOO, FBXL3, HDHD2, HAUS6, ANXA2, WIZ, BBS5,
KIF3B, ZSCAN2, PPP3R1, TIMM13, FAM229B, GNL2, SCAMP3, PSEN2, ARHGAP18, SLC25A6, PKP1, POLE3, IL7, PRPSAP2, CSNK1A1, SERPINA11, EIF2B1, SERPINH1, PCCA, HERC5, SMG8, SUPT6H, RIPK4, RIN2, FDFT1,
TRIM59, NDUFAF3, HIPK3, CHUK, PROCR, RBM5, ZBED3, TRIM5, ROS1, ZFYVE1, CMSS1, ZNF211, SNX19, RNF34, RCE1, H2BC13, ITK, TFF1, H2BC9, FREM1, LIAT1, BTBD9, NPRL2, PIGF, RABEP2,
KRABD2, LRRC23, ITGB5, SEMA3C, PGD, TBPL1, ZNF530, EPS8, ZNF41, EMC4, CARF, KCTD5, LMAN2, TEX22, ACAT1, SKIC8, STRADA, GORASP2, ZNF440, TYSND1, COMMD1, EXD3, TRUB1, BICD2, TMEM86A,
SERGEF, C4orf46, ENTREP2, BLVRB, RASGRF1, CCT6B, DYNLT2, NUDT3, RBM4, ECHDC2, EFCAB11, CDCA5, CAMSAP2, ZNF25, TMEM101, PIDD1, KLHDC7A, NAV3, ASF1A, PARP3, RPLP1, LZIC, ZNF568, ELMO1, MSMO1,
ZKSCAN8, SETD9, KCTD3, ZNF432, TTLL11, TMEM131, STRADB, ZNF181, ASL, PHF5A, C1QL4, DNM1L, DPP3, PKHD1, RASGEF1B, SENP7, PHF13, SNX15, P4HTM, RPL22, TLK1, ATAD3A, IARS1, RPS28, SPATA2,
PRICKLE4, ZNHIT2, TRAPPC6B, POLR3GL, RERG, PMPCA, ABHD14A-ACY1, FBXL12, ZNF565, ANAPC7, TBCD, TM2D1, MCM4, SELENOP, TACO1, PEX12, CAB39, MBD2, L2HGDH, DYNLT3, KDM3A, NAXD, ZDHHC4, G6PD, WDR43,
NFKBIA, CLASP1, C1orf74, B4GAT1, UBE2E1, ACOX1, QTGAL, DDX21, NSG2, MRTFB, HDAC11, OS9, RASSF6, LANCL2, NOX5, ADGRB3, TMPRSS11F, MRPL38, HLCS, MEF2A, ZNF7, LIAS, CCAR1, HYOU1, IRGQ,
FERMT3, MARCHF8, SLC35A3, SCAF8, CRY2, RETSAT, ABHD14B, KMT5C, GNAL, TDRD3, WASHC5, EDARADD, KMT2E, WASHC4, ANKRD39, NDUFB2, KLHL2, CHN1, TMEM127, ZNF37A, RPL14, PPP1R14B, NUDT15, MAX, DEGS1,
H2BC17, KCNIP4, FOXM1, ADA, SH3RF2, BLNK, GLS, SLC30A6, HEATR1, TIPIN, CCDC169, ZC3HC1, MED26, CCDC88B, FAS, FTL, USP38, ZNF483, SNRPE, CCDC47, ETHE1, SLC39A1, HNMT, RUNX1, NECAP1,
USP48, TTC21A, NUP155, SEC24A, TADA1, PABIR1, NECTIN1, FAM149B1, ZBED8L, COX7A2, HMGXB4, DOLPP1, ATAD1, MFN1, SSH2, CLIC1, KCNS3, UHMK1, CHEK1, RAD51D, STN1, OTUD4, ARHGEF9, CFAP43, MTAP,
PGM2, RFC2, UCHL3, NUP133, TYW1, EXOSC8, ARSK, DHRS3, ELF3, CCDC28A-AS1, HSD17B12, CEP83, POLA2, SET, SLC22A10, ZNF599, SPCS1, GRK6, ARHGEF12, NMT1, FKBP3, ANKLE2, SLC29A2, ADAMTS17, ITM2A,
ODAD4, PSMC1, DCP1A, EDRF1, ZDHHC16, SRA1, CHSY1, ACBD5, NHLRC2, SEC24D, RPP14, OGFRL1, ISLR2, TMEM9B, PRKD2, GTF2E1, XTBD1, EIF2B3, FRMD6, NDC80, DNAH12, NEK10, ETFBKMT, DIAPH3, CCDC97,
OXSM, CCDC149, TCHP, CDC73, TSEN2, GRHL2, SHH, SDHAF4, HOMEZ, KATNA1, EPS8L2, SINHCAF, LRRC59, TMEM72, CFAP20DC, CFAP20, AP4B1, RNF150, TRIM37, EP300, PIERCE2, GAPVD1, CCDC77, ARL6IP6, ZNF846,
NIT2, EMC7, DBR1, HOMER1, RNF25, CEP57, RLIG1, MGST3, SLC41A3, POLE4, PARG, SRSF7, MTCL3, ITPR2, EXD2, GRAMD2B, MRPL58, PPIL6, THUMPD1, MAGOH, PRADC1, TMCC3, CAMK2D, CCDC66, TSPAN3,
TBC1D14, MTNAP1, NAPRT, KIAA1217, CCN3, ABHD15, RPRD1B, LDLR, PMF1, ABCF1, ZNF841, ZDHHC5, RPS17, BBS4, MED25, PPP1R21, AMDHD1, GXYLT1, CSNK1G1, MYADM, ZFP64, TTC17, C15orf61, HDHD5, H2AC11,
TEDC1, FARP1, GPSM3, MAP2K1, HACD1, SORL1, SLC4A1AP, NDUFS5, TCEANC, RPL7A, MPLKIP, RSL1D1, CEP170, PGM3, CHIC2, ADIPOQ, RSBN1, EHMT1, CIAO2B, ARFIP1, PIK3AP1, CREB3L4, TOPBP1, XRCC5, ZNF16,
TAF12, CDK9, SPTBN4, INTS12, MAPDA, TRIB1, SNRPA, FBXO36, GATAD2A, CMBL, LSR, ATP6AP2, MTO1, TTC3, DDOST, DELE1, RASA1, NSD1, SPATS2, EXOSC3, ST7, JMY, PPDPF, ARHGEF7, EIF1AY,
PARP16, TRNAU1AP, PUS7L, ASIC2, HSP90AA1, XRCC2, ACKR5, AK7, NHLRC3, C17orf75, EDN3, ZNF823, LGI3, TIFA, KMT2D, METAP2, LRRC61, GOSR1, ATRX, KLHL18, TBC1D19, FNTA, RTL8C, FRMPD2, MINDY2,
RSRC1, FGD6, PNPLA4, TBC1D2B, SLC60A2, ZNF586, IL5RA, TCTA, ARHGAP5, MARVELD1, FAM81A, ABHD1, DNAJB9, PMM2, CDC37L1, IDE, CLVS1, SPAST, TMEM87B, SNAP47, MZT2B, ZNF606, YTHDF1, CGRRF1, NEK4,
NEBL, ATN1, MRPS18C, KIF12, KAT7, ACTL6A, PHKA1, ACSL1, EXOSC7, ACKR2, RER1, VGLL4, MBD5, CBX1, HOMER2, C12orf60, IL10RB, ERCC1, KBTBD3, FAM228B, SNIP1, SMPDL3B, MST1R, HSPA13, EXOC1,
C1orf52, CTBP2, ISCA1, PANK1, C6orf89, PPP1R8, KIDINS220, COX19, GATM, RMI1, PIK3CA, MAP2K5, WNT2, FAIM, VSTM5, LRRC40, ACTR10, EPB41L2, IL20RA, PGS1, TTI2, PEX6, REP15, ISY1, RALA,
EXT2, LSM6, PALMD, NFX1, MAP4K5, ZNF621, CHD1, ZNF510, ACAD9, RMND5B, PSMD9, VTA1, PVALEF, MXD1, GPX5, MRPL57, DALRD3, IFRD1, QTMAN, ADGRF3, SKIC2, TECPR1, C6orf120, PACSIN2, TRIM3,
PMP22, CD2AP, RPL7L1, ZNF248, CPQ, USP2, LIMK2, LMBRD2, RILP, DCBLD1, TCAF1, SEZ6, MARCHF9, CYP2U1, FBXO22, TLN1, NEK11, C19orf53, ATP7B, PARD3B, PROSER3, UBTF, NCKIPSD, SIM2, ENTPD6,
NUFIP1, NEURL3, NDUFA12, ANO6, TIMMDC1, CCDC91, KHDC1, ZNF195, ZNF304, TM9SF4, PKIB, DDX18, KPNA4, ADAT3, GORASP1, PDE7A, MSANTD4, MFAP3, LCK, TMEM126A, MAP4K1, ZNF169, GTF2F1, QPCTL, ZBTB48,
DNAJC13, RAD54B, SLTM, IP6K1, ACO2, CENPO, ITPKB, SVIP, NGRN, ZNF107, TPD52L1, ALDH1A1, NFXL1, MBTPS2, NXN, LNX1, TRAPPC8, WDPCP, NUP98, COPS6, FPR1, RALGDS, PRDX1, RUFY3, RLIM,
BMP2K, LONP2, PPP2R3B, MANBA, ACTR3, PRKAA1, TICAM2, PSMG2, CATIP, CD59, RAB7A, ZNF674, ACAA1, POMT1, TMEM39B, CPT2, RPS6, CWC25, DNAJB5, ZNF473, HADHA, TRAM1, ASTE1, MIB2, POLR2A,
LAP3, YES1, BPNT1, FAM13A, TLE5, LAMB1, HECTD4, KIAA1586, SLC30A4, RGS20, SYDE2, KLHDC3, C1orf56, MARS1, DMAC2, RAB18, ATF2, SPRYD7, TLCD1, LEKR1, HEY1, GNE, HOXA10, SPINT2, CALM3,
ACTR6, ARHGAP11A, CDC26, RPAP2, SEPTIN5, ZNF146, ANKRD13D, DGKA, PLEKHM3, DIABLO, AHSA1, NEB, RNF43, YTHDC2, ANKRD24, ZNF317, GAR1, UNC13B, DAZAP2, SPEF2, C1orf174, C19orf48P, RGS22, RHOG, RPS2,
NAE1, IFRD2, AVL9, SBNO1, DAXX, PLD1, ZBTB37, RARG, ZNF34, NAGK, FBXO24, MEF2B, NME2, PRKCH, LCMT2, TRMT61A, TRA2A, PUS10, PBRM1, SIL1, ZNF12, ZCCHC9, POLR2E, LCP1, STAG1,
PRPF38A, SEZ6L2, ZNF799, RNF113A, DLX3, LRRC56, ADAT2, ACTR2, ASIC1, LEMD2, ANKRD42, EIF2B2, HNRNPC, TAF9, ZDHHC9, ST6GAL2, AMDHD2, C5AR1, TKT, ZNF417, LARGE2, PARN, MOV10, MRPL44, GANC,
TGIF1, MRRF, EMD, LIMS1, CCDC184, SI, AXDND1, RIGI, ZNF75A, AGGF1, PRRC1, USP22, OTUD6B, LRWD1, LMNB2, ATG3, NQO1, ZRANB2, ATP6V0D1, APLF, PDK4, DCAF8, GNA13, ACTR3B, MOGS,
UBE2V2, PUM1, HRH1, MRPS27, TMEM18, DOCK9, EMC10, CDK7, TMEM160, AP2B1, ALDH7A1, HIPK1, TSPAN13, FITM2, CORO1B, ABCA7, IPO4, PDCD6, RUFY4, TRIR, COA1, CTNNA1, CBR3, NLE1, TRIP4,
SOWAHB, SCAMP5, PXMP2, SMIM26, JPT2, TBC1D9, CAAP1, PHOSPHO2, ATP5MG, TAF7, VPS13C, KBTBD4, STOX2, RBM19, SERTAD3, KLHDC1, SYNRG, AP4S1, AMPD3, OPA1, OSBPL7, ANKRD13B, MRPL51, ADAR, TUSC2,
MIMS1, TJP2, DHX38, ANGEL2, CFL2, ZNF684, MAML2, FSD1L, EEF1A1, ATG4B, RAP1B, RAN, SMIM15, ZNF282, PCSK9, ANKRD27, DHRS1, PAK4, PLEKHJ1, ZSWIM6, IVD, ZNF827, RHOT1, SSU72, FSIP1,
TXNDC12, DHRS7, NOC2L, PTGES3L, CSNK2B, EXD1, VRK3, MTOR, KPNA3, SLMAP, ERLIN1, DDIAS, LRCH4, PPP5D1P, MLH1, M6PR, P2RX4, ANKRD17, POLG2, EGLN2, MYL5, EFCAB14, GPLD1, CFAP298-TCP10L, PTS,
ANXA4

Transcription factor: ASCL2 (achaete-scute family bHLH transcription factor 2)
